GO term: GINS complex
Species: Macaca mulatta
Database: Gene Ontology annotations
Description: A heterotetrameric protein complex that associates with replication origins, where it is required for the initiation of DNA replication, and with replication forks.
Identifier: GO:0000811
Synonyms: Go, Ichi, Ni and San complex
Parent terms: is a DNA replication preinitiation complex; part of nuclear chromosome
Aspect: cellular component
Evidence codes: IBA biological aspect of ancestor; IEA electronic annotation

Genes annotated directly (5):
- GINS1 (GINS complex subunit 1): part of, IEA; IBA
- GINS2 (GINS complex subunit 2): part of, IBA; IEA
- GINS3 (GINS complex subunit 3): part of, IBA; IEA
- GINS4 (GINS complex subunit 4): part of, IBA; IEA
- SLC5A8 (solute carrier family 5 member 8): part of, IEA
